Organism: Mus musculus
Source: miEAA, miRTarBase mature

microRNAs (2):
mmu-miR-136-5p, mmu-miR-223-3p

microRNA set: Mapk10
